GO term: extrinsic component of intraperoxisomal membrane
Species: Nakaseomyces glabratus CBS 138
Database: Gene Ontology annotations
Description: The component of the intraperoxisomal membrane consisting of gene products and protein complexes that are loosely bound to one of its surfaces, but not integrated into the hydrophobic region.
Identifier: GO:0005780
Synonyms: extrinsic to intraperoxisomal membrane
Parent terms: is a extrinsic component of organelle membrane; part of peroxisomal membrane
Aspect: cellular component
Evidence codes: IEA electronic annotation; ISO sequence orthology

Genes annotated directly (2):
- CAGL0L10736g: located in, IEA
- PEX8 (Pex8p): located in, ISO PMID:16978390
